Disease: Spinocerebellar Ataxia Type 4
Species: Homo sapiens
Database: DisGeNET, curated associations
UMLS: C0752122
Class: Disease or Syndrome

Associated genes (35):
- CACNA1A (calcium voltage-gated channel subunit alpha1 A): score 0.30; CTD; 2 papers
- FOXC1 (forkhead box C1): score 0.30; CTD; 1 papers
- GFI1 (growth factor independent 1 transcriptional repressor): score 0.30; CTD; 1 papers
- GRID2 (glutamate ionotropic receptor delta type subunit 2): score 0.30; CTD; 0 papers
- GRM1 (glutamate metabotropic receptor 1): score 0.30; CTD; 0 papers
- MME (membrane metalloendopeptidase): score 0.30; CTD; 0 papers
- PPP2R2B (protein phosphatase 2 regulatory subunit Bbeta): score 0.30; CTD; 1 papers
- PRKCG (protein kinase C gamma): score 0.30; CTD; 1 papers
- ATXN1 (ataxin 1): score 0.30; CTD; 4 papers
- ATXN2 (ataxin 2): score 0.30; CTD; 2 papers
- ATXN7 (ataxin 7): score 0.30; CTD; 1 papers
- SPTBN2 (spectrin beta, non-erythrocytic 2): score 0.30; CTD; 0 papers
- TRPC3 (transient receptor potential cation channel subfamily C member 3): score 0.30; CTD; 0 papers
- CACNA1G (calcium voltage-gated channel subunit alpha1 G): score 0.30; CTD; 0 papers
- RUBCN (rubicon autophagy regulator): score 0.30; CTD; 0 papers
- STUB1 (STIP1 homology and U-box containing protein 1): score 0.30; CTD; 0 papers
- NOP56 (NOP56 ribonucleoprotein): score 0.30; CTD; 0 papers
- AFG3L2 (AFG3 like matrix AAA peptidase subunit 2): score 0.30; CTD; 1 papers
- CIC (capicua transcriptional repressor): score 0.30; CTD; 1 papers
- PLEKHG4 (pleckstrin homology and RhoGEF domain containing G4): score 0.30; ORPHANET; 2 papers
- TDP2 (tyrosyl-DNA phosphodiesterase 2): score 0.30; CTD; 0 papers
- WWOX (WW domain containing oxidoreductase): score 0.30; CTD; 0 papers
- ANO10 (anoctamin 10): score 0.30; CTD; 0 papers
- CWF19L1 (CWF19 like cell cycle control factor 1): score 0.30; CTD; 0 papers
- SNX14 (sorting nexin 14): score 0.30; CTD; 0 papers
- SCYL1 (SCY1 like pseudokinase 1): score 0.30; CTD; 0 papers
- ELOVL5 (ELOVL fatty acid elongase 5): score 0.30; CTD; 0 papers
- UBA5 (ubiquitin like modifier activating enzyme 5): score 0.30; CTD; 0 papers
- RBM17 (RNA binding motif protein 17): score 0.30; CTD; 1 papers
- TTBK2 (tau tubulin kinase 2): score 0.30; CTD; 1 papers
- VWA3B (von Willebrand factor A domain containing 3B): score 0.30; CTD; 0 papers
- SYT14 (synaptotagmin 14): score 0.30; CTD; 0 papers
- ATXN1L (ataxin 1 like): score 0.30; CTD; 1 papers
- TGM6 (transglutaminase 6): score 0.30; CTD; 0 papers
- CCDC88C (coiled-coil and HOOK domain protein 88C): score 0.30; CTD; 0 papers
